# inositol pentakisphosphate phosphatase activity

Organism: Homo sapiens
Source: Gene Ontology annotations
Aspect: molecular function
Evidence codes: IMP mutant phenotype

Catalysis of the reaction: myo-inositol pentakisphosphate + H2O = myo-inositol tetrakisphosphate + phosphate.

Genes annotated directly (1):
- MINPP1 (multiple inositol-polyphosphate phosphatase 1): enables, IMP PMID:33257696

Further genes annotated to more specific terms (1):
PTEN

Identifier: GO:0052827
Parent terms: is a inositol phosphate phosphatase activity
Child terms with annotated genes: inositol-1,3,4,5,6-pentakisphosphate 3-phosphatase activity (2)
